Organism: Homo sapiens
Source: Enrichr library ARCHS4 TFs Coexp
Set type: genes whose expression correlates most with the named gene across public RNA-seq samples
Resource: http://amp.pharm.mssm.edu/archs4

Genes (299):
MLLT1, SENP3, MBD3, NDOR1, INF2, SLC2A4RG, FAM168B, TMEM184B, DLST, SRRT, SCYL1, NCOR2, RAVER1, MAZ, HIRA, KDM5C, PES1, TRIM28, RPS6KA4, ACIN1, CTDNEP1, TMEM94, TMEM132A, ZMIZ2, RNF187,
FBRSL1, KLF16, FASN, DAZAP1, PRPF19, SNRNP70, ATAD3A, SH3GLB2, FKBP10, STK11, INPPL1, SEC16A, PTPA, MXD4, PPP6R1, SRCAP, GCN1, SPINDOC, ZBTB12, ATXN7L3, NELFB, CTB-50L17.10, MINK1, KMT2B, FBXL19,
POM121C, UBQLN4, HNRNPUL1, ZC3H7B, MED12, ZDHHC8, PTMS, USP5, RP11-958N24.1, FSCN1, CCAR2, FOXM1, SEPTIN9, SIN3B, TRAF7, LMNB2, SMARCA4, GANAB, GPC1, CAPN15, STRN4, ZNF512B, PRKCSH, TRRAP, TMEM250,
TNPO2, FOXK2, HSF1, XAB2, DCAF15, P4HB, SREBF2, ACTN4, SBF1, TBC1D16, UPF1, SYDE1, ATXN2L, CDC42BPB, HNRNPL, SF3B2, ZNF316, ZNF598, CARM1, TNRC18, AKT1S1, ADAM15, GBF1, PLXNA1, PKN1,
DDX54, FZR1, TBC1D9B, CNOT12, LARP1, DHX38, TMEM63B, REXO1, USP19, ARHGDIA, YKT6, GSK3A, BAG6, H2AX, PPP1R9B, PTBP1, MYBBP1A, ARFGAP1, BSG, NUMA1, ACAP3, PLEKHM2, ULK1, SLC39A7, RAB35,
APH1A, MTA1, LRP3, GALNT2, HDGF, PRRC2A, BOP1, GNB2, HCFC1, HNRNPUL2-BSCL2, SRF, DVL3, USF2, MAP2K2, CIC, SF3A1, EEF2, REPIN1, GTF3C1, GNB1, INCENP, CHERP, NACC1, H1-10, AGAP3,
LDB1, CLPTM1, MAML1, SAMD4B, KMT2D, SH3GL1, PKD1P1, CHPF, PIEZO1, SART1, SYMPK, LMF2, HNRNPUL2, CEP170B, GRINA, DUS1L, SF1, PPP1R12C, POM121, UBE2S, CENPB, RNF40, CNOT3, LSM14B, RAD23B,
NOP9, FOXP4, MPRIP, ILF3, U2AF2, ERF, SREBF1, BCAR1, ZNF865, MED15, CLUH, SLC4A2, DOT1L, DNM2, LZTS2, SUPT6H, SMG5, PLCG1, KHSRP, MYO1C, SRRM2, PRPF8, PIP5K1C, MEGF8, CDC42EP1,
SLC27A4, RABL6, PRR12, RUSF1, AKT2, RANGAP1, SMARCD1, LLGL1, FGFRL1, IRAK1, INTS1, CDK16, AP3D1, RAB1B, RECQL4, KLHL17, MYH9, TMEM259, SELENON, ANKRD52, PLXNB2, NDST1, NEURL4, GATAD2A, IRF2BP1,
UBTF, PRRC2B, LRFN4, SCARF2, ANAPC2, DVL1, GIT1, RAI1, ATN1, SZRD1, DAB2IP, MAP7D1, SRM, CIZ1, CPSF1, CPSF7, MEN1, SDF4, PCNX3, EPHB4, ZFAND3, CSNK1E, INO80E, MOGS, ZNF777,
CHD3, PTOV1, ATP13A1, PTPN23, ZNF282, FLNA, CSNK1G2, ABL1, B4GALT2, RHOT2, MGAT4B, ZNF768, PRKACA, CAPNS1, PSMD3, BCL9L, VARS1, AGRN, RPTOR, BTBD2, SH3BP5L, SCRIB, FBRS, EPN1, YBX1,
TAF15, PIK3R2, TBC1D10B, FUS, UBE2M, MTCL2, KLC2, NFE2L1, EIF4G1, JAG2, AKT1, TCF3, B4GALNT4, TTYH3, TAOK2, SKI, SETD1A, SMPD4, HDLBP, EDC4, SF3A2, UBA1, NT5DC2, RAB11FIP3

Set: WIZ human tf ARCHS4 coexpression
